GO term: tRNA-guanosine(34) queuine transglycosylase activity
Species: Gallus gallus
Database: Gene Ontology annotations
Description: Catalysis of the reaction: guanosine34 in tRNA + queuine = guanine + queuosine34 in tRNA.
Identifier: GO:0008479
Synonyms: eTGT; queuine tRNA-ribosyltransferase; queuine(34) transfer ribonucleate ribosyltransferase; tRNA-guanosine(34) queuine transglycosylase
Parent terms: is a pentosyltransferase activity; is a catalytic activity, acting on a tRNA
Aspect: molecular function
Evidence codes: IEA electronic annotation

Genes annotated directly (2):
- QTRT2 (queuine tRNA-ribosyltransferase accessory subunit 2): enables, IEA
- QNG1 (Q-nucleotide N-glycosylase 1): enables, IEA
